Transcription factor: PAX7 (paired box 7)
Species: Homo sapiens
Database: ChEA3, ARCHS4 co-expression library
Content: the 300 genes whose expression follows the factor's most closely across public RNA-seq samples

Co-expressed genes (300):
IL17RD, RPS15AP38, OTP, BOC, PRRC2C, DLK1, RPL13, ZIC4, RPS16P9, RPL17P25, ZNF618, ZRSR2, SMOC1, SOX3, SOX1, MYH3, PRDM16, EFS, ZIC1, DDAH2, VAX1, GPC2, MYH8, RPL17P1, MDK,
RPL27AP8, RS1, PAX3, DPYSL4, EFNB1, HES5, RPL36AP39, GDF11, SPRY1, MEX3A, CDON, RPS15AP11, RPL17P37, RACK1, EMX2, MAB21L3, FZD3, BTBD17, COL26A1, KLHL41, SEMA6C, TCAF1, TTC3, ATP1B4, WNT7B,
PPDPF, NIPSNAP1, MACROH2A2, RPS24, LHX2, LENG9, SRL, RPS15A, GLI3, IGF2BP2, NAT14, TMSB15A, MAP6, CRB2, SDK2, RSPO1, RCN2, HES4, NDN, TUBA1A, MAGEF1, FAM171A2, POU3F3, RPS3AP42, RPL17,
MATCAP1, CCDC8, EPHB3, JAM3, MYOM3, TNNT3, CTXN1, ZNF608, TCEAL5, IGLON5, ABHD17B, CAV3, PLEKHG4B, CCDC74A, RCOR2, LEMD1, MYL1, MYL11, ZFHX4, TNNC2, FBN3, DIO3, ARHGAP33, FEZF1, DPYSL5,
NPIPA3, PRR32, RPL26, BDP1, ANO8, ST6GALNAC5, ZSCAN18, FEZF2, LRRC4B, ARVCF, FIGN, RPS27P20, AGPAT4, SYNGR3, SLC2A4, LHX5, MAGED4B, RPS27P14, NREP, PCDHB2, BEND5, RFLNA, DTX3, PFKM, TSPAN11,
ST8SIA2, PCGF2, RPL36AP10, RBM24, GJD2, CELF5, FAM181B, HNRNPA1P40, IGF2, SEMA5B, SGCA, SMARCA4, PHF21B, ISLR2, DALRD3, RPL31P56, CCDC177, RPL17P44, EEF1A1P41, GTF2IP1, SOX12, RPL36AP43, SALL2, TSPAN18, CASQ1,
ZFHX2, EXTL3, HMGN1, KLHDC8B, ZNF423, FAM171A1, SSBP3, MYBPC1, PKIA, NINL, DCC, RPL37A, RGMB, AFDN, HSD11B1L, SYPL2, RPS15AP12, RPL34P26, HMGN1P36, CEP290, LMO1, ZNF48, YWHAE, NES, IGF2BP1,
ADAMTS7, GPC4, RPL17P20, CACNG1, H3-3A, TMEM8B, COL4A6, RPL5, NFATC4, SCN4A, RYR1, KLHL40, ZNF521, PCBP4, MYH10, RPL13P, TNNI2, CENPV, MYL6B, TUBB2B, TNNT1, MFAP2, GAL3ST4, RPL34P1, NME7,
SPEG, ZIC3, CBX1, OBSL1, SLN, MYF6, CTNNBIP1, ELFN1, RCN1, RPSAP47, RPL36AP55, PXDN, ACTN2, AUTS2, SNRPFP1, SIX5, CACNA1S, CAPN6, PPP2R3A, IGFBP2, ENO3, PRR36, RBFOX2, RPL26P3, RPL17P26,
OBSCN, PPP1R1A, CNGA2, H3P6, UNC45B, RPS29, STK3, MDFI, VGLL2, RPL5P12, RPL17P17, RNF122, RPL11P5, BNIP3P1, DYNC2I1, RPL6, RPL27AP5, HMGB1P17, BEGAIN, RPS24P18, CHRND, RPL6P21, TPM2, NACAD, MYOZ1,
CHD7, HTATSF1P1, FGFBP3, RPL17P41, RPS3AP47, NXN, CDH2, RGMA, RPL37P6, OAZ2, LDB3, MPDZ, RPL13P2, CCDC140, CACNB1, PAGR1, FOXG1, PARD3, CALML6, KLHL23, SP8, HSPA4, PDLIM3, MAB21L1, RPL21P13,
STOX2, SMTNL2, TXLNB, RPS23P2, APOBEC2, CNTFR, PYGM, RPL7P19, SINHCAFP3, PRKAA2, RPS10P16, STAC3, CHRNG, RPL6P25, MYOT, RPS27P25, RPS2P35, CASQ2, RPS15AP40, MYO18B, MYOM2, VPS37D, NPM1P40, GPR161, RPL21P4
